Gene list: smoothened signaling pathway
Species: Danio rerio
Database: FishEnrichr library Phenotype GeneRIF Predicted zscore
Set type: genes predicted for the term from their co-expression with genes already linked to it

Genes (85):
- ajuba (ajuba LIM protein)
- alcamb (activated leukocyte cell adhesion molecule b)
- arf1 (ARF GTPase 1)
- arf5 (ADP-ribosylation factor 5)
- boc (BOC cell adhesion associated, oncogene regulated)
- ccnd1 (cyclin D1)
- cdkn1ca (cyclin dependent kinase inhibitor 1Ca)
- cdon (cell adhesion associated, oncogene regulated)
- cemip2 (cell migration inducing hyaluronidase 2)
- cers2b (ceramide synthase 2b)
- col18a1a (collagen type XVIII alpha 1 chain a)
- col2a1a (collagen, type II, alpha 1a)
- col4a6 (collagen, type IV, alpha 6)
- col9a1b (collagen, type IX, alpha 1b)
- dla (deltaA)
- dld (deltaD)
- dvl2 (dishevelled segment polarity protein 2)
- egf (epidermal growth factor)
- elavl1a (ELAV like RNA binding protein 1a)
- entpd5a (ectonucleoside triphosphate diphosphohydrolase 5a)
- ephb4b (eph receptor B4b)
- fbl (fibrillarin rRNA 2'-O-methyltransferase)
- fbn3 (fibrillin 3)
- fgf3 (fibroblast growth factor 3)
- fgfr1a (fibroblast growth factor receptor 1a)
- foxc1a (forkhead box C1a)
- frem1b (Fras1 related extracellular matrix 1b)
- fzd7a (frizzled class receptor 7a)
- fzd7b (frizzled class receptor 7b)
- fzd8a (frizzled class receptor 8a)
- gli1 (GLI family zinc finger 1)
- gli2a (GLI family zinc finger 2a)
- gli2b (GLI family zinc finger 2b)
- gpc4 (glypican 4)
- greb1 (growth regulating estrogen receptor binding 1)
- gspt1l (G1 to S phase transition 1, like)
- hcfc1a (host cell factor C1a)
- hdac1 (histone deacetylase 1)
- her8a (hairy-related 8a)
- hes1 (hes family bHLH transcription factor 1)
- hmcn2 (hemicentin 2)
- hoxb1a (homeobox B1a)
- hoxd4a (homeobox D4a)
- id1 (inhibitor of DNA binding 1, HLH protein)
- igf2bp1 (insulin like growth factor 2 mRNA binding protein 1)
- ihhb (Indian hedgehog signaling molecule b)
- lama1 (laminin subunit alpha 1)
- lamb1a (laminin subunit beta 1a)
- lfng (LFNG O-fucosylpeptide 3-beta-N-acetylglucosaminyltransferase)
- meis3 (myeloid ecotropic viral integration site 3)
- meox1 (mesenchyme homeobox 1)
- mespbb (mesoderm posterior bb)
- mgp (matrix Gla protein)
- neurog1 (neurogenin 1)
- nog1 (noggin 1)
- notch3 (notch receptor 3)
- nrarpa (NOTCH regulated ankyrin repeat protein a)
- olig4 (oligodendrocyte transcription factor 4)
- pbx4 (pre-B-cell leukemia transcription factor 4)
- pcdh18b (protocadherin 18b)
- plod1a (procollagen-lysine, 2-oxoglutarate 5-dioxygenase 1a)
- prdm5 (PR domain containing 5)
- ptch2 (patched 2)
- racgap1 (Rac GTPase activating protein 1)
- rasl11b (RAS-like, family 11, member B)
- ror2 (receptor tyrosine kinase-like orphan receptor 2)
- ryk (receptor like tyrosine kinase)
- sae1 (SUMO1 activating enzyme subunit 1)
- sec31a (SEC31 homolog A, COPII coat complex component)
- selenoh (selenoprotein H)
- serpinh1b (serpin peptidase inhibitor, clade H (heat shock protein 47), member 1b)
- shhb (sonic hedgehog signaling molecule b)
- smad1 (SMAD family member 1)
- smarca4a (SWI/SNF related BAF chromatin remodeling complex subunit ATPase 4a)
- snai1b (snail family zinc finger 1b)
- sox11a (SRY-box transcription factor 11a)
- sparc (secreted protein, acidic, cysteine-rich (osteonectin))
- ssrp1a (structure specific recognition protein 1a)
- sulf1 (sulfatase 1)
- tbxta (T-box transcription factor Ta)
- vangl2 (VANGL planar cell polarity protein 2)
- wls (Wnt ligand secretion mediator)
- wnt5b (wingless-type MMTV integration site family, member 5b)
- yap1 (Yes1 associated transcriptional regulator)
- zbtb16a (zinc finger and BTB domain containing 16a)
